# Intervertebral disc disorders

Organism: Homo sapiens
Source: Enrichr library PheWeb 2019
Set type: genes mapped to variants associated with a trait
Resource: http://pheweb.sph.umich.edu/

Genes (32):
SLITRK4, FOXL1, NR1I3, SLC10A2, SLC2A9, FTO, RAB11FIP2, SLC13A1, HECW2, KCNIP4, TNKS, SPAG16, RAB5B, COX5A, SCAF8, PCCA, NFIC, ADGRB3, PCSK6, CACNA2D3, FOXC2, CCL26, GALNT18, DAZL, TNK2,
LSAMP, SIPA1L2, CLEC18A, PRDM10, PDE7B, PRDM5, ERC2
